Transcription factor: MAFF (MAF bZIP transcription factor F)
Species: Homo sapiens
Database: ChEA3 tissue library, cervix
Content: genes co-expressed with the factor in samples of this tissue

Co-expressed genes (300):
NEUROD2, SINHCAFP3, FGF23, AC073055.2, CAMK2B, Z97634.3, AC090498.1, COX17, ZPR1, RNASE6, BMPR1B, CD300E, LY96, CTSS, CD52, ATAD3C, AHDC1, RUNX3, FCGR3A, S100A12, LPAR4, HLA-DMA, AL513523.1, AL513523.2, BST1,
NCF2, PIK3AP1, CD48, KCNJ2, COMMD6, RP11-139K1.2, GPR84, LY86, RPL36A-HNRNPH2, RALYL, RASGEF1B, SELENOK, DOCK2, NEDD4L, TMSB4XP4, FCER1G, APOBEC3D, RP11-706O15.8, TYROBP, AIF1, PDGFA, CTB-63M22.1, GMFG, TNFSF13B, LCP1,
CLEC12A, SS18L2, CLEC4E, AC016739.2, CLEC4D, CYBB, PNPLA8, CLEC7A, IGSF6, PLEK, TREM1, AC091633.2, CARD16, KGD4, GPR183, ITGAX, CD53, ARHGDIB, EVI2A, AC016708.2, TFEC, AQP9, FCAR, CYTIP, LPXN,
LYZ, RPL34, GIMAP4, MS4A6A, FGL2, XCL2, TLR2, RPL24P2, ATP5PF, HAVCR2, SERPINB9, BCL2A1, TBXAS1, LCMT2, LILRA3, TMBIM4, CLEC5A, PTPRC, CD36, CD58, LRRC69, CHST5, CASP1, S100A8, AC069542.1,
EIF1B, C1orf162, NLRP3, PILRA, CKLF-CMTM1, ATP5F1A, TANK, IL1B, RP11-48B14.1, GAPT, PLAC8, LSM3, AC006386.1, AC012005.1, CTD-2287O16.1, PRKCB, TMEM35B, SLC9A4, ADGRE3, FPR3, FCGR2B, PECAM1, ZNF302, IAH1, TLR8,
CCNB3P1, CHURC1-FNTB, LYN, RP11-113I24.1, CD69, ABRACL, SLA, PTPRE, FERMT3, CD163, LGALS2, SDHD, LCP2, FCN1, RPS6KA6, LRRC56, ZNF90, FBXO33, RBX1, PIK3R5, SLC7A7, CD3D, TLR4, ATG3, RGS1,
SCYL3, CD84, RP11-1046B16.1, RPL36AL, ARHGAP25, C9orf72, LAMTOR3, ATP5MG, EAF2, RPL10P3, RHOH, ARHGAP15, RIT1, RP11-809N15.3, MRPS33, PSTPIP2, VSIG4, GLRX, CCL3, DNAJC15, RP11-745O10.4, COXFA4, ADAM28, CXCL14, CD86,
MGST2, NPL, LILRA2, KCNJ15, ANKRD22, MRPL57, NFKBID, IRF8, SLAMF7, C1orf54, RPL3P4, CCNH, RP11-405L18.4, FPR1, CPB1, HLA-DPB1, PLAUR, KCNJ3, HCLS1, CSTA, HAMP, RP11-382D8.5, RPS18P12, COX16, CFP,
TPMT, UQCR10, DNMT3A, IL2RG, EREG, MILR1, MS4A7, MS4A4A, RP11-588L15.1, MYO9A, HCK, MRPL33, AC017079.4, LIMS1, KMO, GIMAP2, PSENEN, KLHL6, EYA1, IFI30, NPC2, CMTM7, DAPP1, GRM3, PCDHA5,
CCR1, GPR85, CADM1, CASP4, CCRL2, CCR5, SEC61G, TBC1D7, RP11-771F20.1, CLEC4A, AL592183.1, AC005480.1, ANKRD44, RP11-244J10.1, AL353898.1, NDUFA6, GTF2H5, PHACTR1, RGS2, HLA-DRB1, NOD2, TMEM50B, LPAR6, ZEB2, DBI,
RNF181, CCL3L3, APOC1, AOAH, LILRB2, MRPS36P1, ATP5F1EP2, CYP4F8, RASSF2, CD4, RPL21P107, B2M, NOL7, SERPINA1, SCAPER, HLA-DRB3, LILRA1, P2RX4, MTRNR2L3, TNFAIP6, FCRL2, IL1RN, SEM1, ALOX5AP, MTND1P23,
VPS29, CCL4, COMMD10, SNX10, C3AR1, SIGLEC15, FCGRT, COX7A2, RNF141, RNF13, SDCCAG8, LAIR1, CH17-60O17.11, IGHVII-44-2D, CDC26, TNFAIP8, ANKRD12, MAFB, TNFRSF1B, HLA-DPA1, KLRB1, SDCBP, TNF, ZNG1B, TLR1
